Gene set: regulation of mRNA polyadenylation
Species: Homo sapiens
Database: Harmonizome dataset GO Biological Process Annotations 2023
Description: Any process that modulates the frequency, rate or extent of mRNA polyadenylation. (Gene Ontology, GO_1900363)
Link: http://amigo.geneontology.org/amigo/term/GO_1900363
Set type: biological process
Association: gene-biological process associations from curated gene annotations
Measurement: association by literature curation

Genes (11):
CPEB1, CPEB3, CPSF6, CPSF7, HSF1, NCBP1, NCBP2, NUDT21, VIRMA, ZC3H14, ZC3H3
